# mitotic spindle midzone

Organism: Homo sapiens
Source: Gene Ontology annotations
Aspect: cellular component
Evidence codes: IBA biological aspect of ancestor; IDA direct assay; IEA electronic annotation; ISS sequence or structural similarity

The area in the center of the anaphase spindle consisting of microtubules, microtubule bundling factors and kinesin motors where the spindle microtubules from opposite poles overlap in an antiparallel manner.

Genes annotated directly (14):
- AURKB (aurora kinase B): located in, IEA
- CENPE (centromere protein E): located in, IDA (existence overlaps mitotic anaphase) PMID:2022189
- CTTN (cortactin): located in, IEA
- EML1 (EMAP like 1): colocalizes with, ISS; IEA
- HNRNPU (heterogeneous nuclear ribonucleoprotein U): located in, IDA PMID:21242313
- KIF18A (kinesin family member 18A): is active in, IBA | located in, IEA
- KIF18B (kinesin family member 18B): is active in, IBA
- KIF20B (kinesin family member 20B): located in, IDA PMID:12740395
- MAP10 (microtubule associated protein 10): is active in, IBA | located in, IDA PMID:23264731
- MAP9 (microtubule associated protein 9): located in, IEA
- NUMA1 (nuclear mitotic apparatus protein 1): located in, IDA PMID:10811826
- OR2A4 (olfactory receptor family 2 subfamily A member 4): located in, IDA PMID:22888021
- PRC1 (protein regulator of cytokinesis 1): is active in, IBA
- RCC2 (regulator of chromosome condensation 2): located in, IDA (existence overlaps mitotic anaphase) PMID:12919680

Identifier: GO:1990023
Parent terms: is a spindle midzone; part of mitotic spindle
